Organism: Homo sapiens
Source: Harmonizome dataset HPO Gene-Disease Associations
Set type: phenotype
Association: gene-phenotype associations by mapping disease genes to disease phenotypes
Measurement: association by data aggregation

Genes (86):
- ABCB4 (ATP binding cassette subfamily B member 4)
- ABCC8 (ATP binding cassette subfamily C member 8)
- ACTG2 (actin gamma 2, smooth muscle)
- AGPAT2 (1-acylglycerol-3-phosphate O-acyltransferase 2)
- AP2S1 (adaptor related protein complex 2 subunit sigma 1)
- APOC2 (apolipoprotein C2)
- ARX (aristaless related homeobox)
- ATP8B1 (ATPase phospholipid transporting 8B1)
- BCKDHA (branched chain keto acid dehydrogenase E1 subunit alpha)
- BCKDHB (branched chain keto acid dehydrogenase E1 subunit beta)
- BSCL2 (BSCL2 lipid droplet biogenesis associated, seipin)
- C4A (complement C4A (Chido/Rodgers blood group))
- CASR (calcium sensing receptor)
- CAV1 (caveolin 1)
- CBS (cystathionine beta-synthase)
- CDC73 (cell division cycle 73)
- CDKN1A (cyclin dependent kinase inhibitor 1A)
- CDKN1B (cyclin dependent kinase inhibitor 1B)
- CDKN2B (cyclin dependent kinase inhibitor 2B)
- CDKN2C (cyclin dependent kinase inhibitor 2C)
- CEL (carboxyl ester lipase)
- CFTR (CF transmembrane conductance regulator)
- CTLA4 (cytotoxic T-lymphocyte associated protein 4)
- CTNS (cystinosin, lysosomal cystine transporter)
- DBT (dihydrolipoamide branched chain transacylase E2)
- DIS3L2 (DIS3 like 3'-5' exoribonuclease 2)
- EIF2AK3 (eukaryotic translation initiation factor 2 alpha kinase 3)
- FAH (fumarylacetoacetate hydrolase)
- FOS (Fos proto-oncogene, AP-1 transcription factor subunit)
- G6PC1 (glucose-6-phosphatase catalytic subunit 1)
- GCK (glucokinase)
- GNA11 (G protein subunit alpha 11)
- GPC3 (glypican 3)
- HAMP (hepcidin antimicrobial peptide)
- HJV (hemojuvelin BMP co-receptor)
- HLA-B (major histocompatibility complex, class I, B)
- HLA-DPB1 (major histocompatibility complex, class II, DP beta 1)
- HNF1B (HNF1 homeobox B)
- IL10 (interleukin 10)
- IL12RB2 (interleukin 12 receptor subunit beta 2)
- IL23R (interleukin 23 receptor)
- INS (insulin)
- INSR (insulin receptor)
- ITS
- JAG1 (jagged canonical Notch ligand 1)
- KCNJ11 (potassium inwardly rectifying channel subfamily J member 11)
- LBR (lamin B receptor)
- LMNA (lamin A/C)
- LPL (lipoprotein lipase)
- MEFV (MEFV innate immunity regulator, pyrin)
- MEN1 (menin 1)
- MMUT (methylmalonyl-CoA mutase)
- MT-CO1 (mitochondrially encoded cytochrome c oxidase I)
- MT-CO2 (mitochondrially encoded cytochrome c oxidase II)
- MT-CO3 (mitochondrially encoded cytochrome c oxidase III)
- MT-ND1 (mitochondrially encoded NADH dehydrogenase 1)
- MT-ND4 (mitochondrially encoded NADH dehydrogenase 4)
- MT-ND5 (mitochondrially encoded NADH dehydrogenase 5)
- MT-ND6 (mitochondrially encoded NADH dehydrogenase 6)
- MT-TF (mitochondrially encoded tRNA phenylalanine)
- MT-TH (mitochondrially encoded tRNA histidine)
- MT-TL1 (mitochondrially encoded tRNA leucine 1 (UUA/G))
- MT-TQ (mitochondrially encoded tRNA glutamine)
- MT-TS1 (mitochondrially encoded tRNA serine 1 (UCN))
- MT-TS2 (mitochondrially encoded tRNA serine 2 (AGU/C))
- MT-TW (mitochondrially encoded tRNA tryptophan)
- NOD2 (nucleotide binding oligomerization domain containing 2)
- OFD1 (OFD1 centriole and centriolar satellite protein)
- PAX4 (paired box 4)
- PCCA (propionyl-CoA carboxylase subunit alpha)
- PCCB (propionyl-CoA carboxylase subunit beta)
- PDX1 (pancreatic and duodenal homeobox 1)
- PRSS1 (serine protease 1)
- PRTN3 (proteinase 3)
- PTPN22 (protein tyrosine phosphatase non-receptor type 22)
- REG1A (regenerating family member 1 alpha)
- SBDS (SBDS ribosome maturation factor)
- SLC16A1 (solute carrier family 16 member 1)
- SLC25A13 (solute carrier family 25 member 13)
- SLC37A4 (solute carrier family 37 member 4)
- SLC7A7 (solute carrier family 7 member 7)
- SPINK1 (serine peptidase inhibitor Kazal type 1)
- STAT4 (signal transducer and activator of transcription 4)
- TLR4 (toll like receptor 4)
- UBR1 (ubiquitin protein ligase E3 component n-recognin 1)
- XPNPEP3 (X-prolyl aminopeptidase 3)

Gene list: abnormality of pancreas physiology
An anomaly of the function of the pancreas. (Human Phenotype Ontology, HP_0012091)
Link: http://compbio.charite.de/hpoweb/showterm?id=HP:0012091
